GO term: secretin receptor activity
Species: Gallus gallus
Database: Gene Ontology annotations
Description: Combining with secretin to initiate a change in cell activity.
Identifier: GO:0015055
Parent terms: is a G protein-coupled receptor activity
Aspect: molecular function
Evidence codes: IBA biological aspect of ancestor; IEA electronic annotation

Genes annotated directly (1):
- SCTR (secretin receptor): enables, IBA; IEA
